Organism: Homo sapiens
Source: Blood transcription modules (Li and others, 2014)

Genes (32):
- ADAMTS1 (ADAM metallopeptidase with thrombospondin type 1 motif 1)
- ADAMTS12 (ADAM metallopeptidase with thrombospondin type 1 motif 12)
- C1QA (complement C1q A chain)
- CCN2 (cellular communication network factor 2)
- COL10A1 (collagen type X alpha 1 chain)
- COL11A1 (collagen type XI alpha 1 chain)
- COL12A1 (collagen type XII alpha 1 chain)
- COL14A1 (collagen type XIV alpha 1 chain)
- COL4A1 (collagen type IV alpha 1 chain)
- COL6A3 (collagen type VI alpha 3 chain)
- COL8A2 (collagen type VIII alpha 2 chain)
- COMP (cartilage oligomeric matrix protein)
- CTHRC1 (collagen triple helix repeat containing 1)
- DCN (decorin)
- EFEMP1 (EGF-like fibulin extracellular matrix protein 1)
- EFEMP2 (EGF-like fibulin extracellular matrix protein 2)
- EMILIN1 (elastin microfibril interfacer 1)
- LAMB1 (laminin subunit beta 1)
- MFAP2 (microfibril associated protein 2)
- MFAP4 (microfibril associated protein 4)
- MFAP5 (microfibril associated protein 5)
- MGP (matrix Gla protein)
- OMD (osteomodulin)
- PODN (podocan)
- PXDN (peroxidasin)
- SERPINA1 (serpin family A member 1)
- SFRP2 (secreted frizzled related protein 2)
- SPARCL1 (SPARC like 1)
- TGFB1I1 (transforming growth factor beta 1 induced transcript 1)
- TIMP1 (TIMP metallopeptidase inhibitor 1)
- TIMP3 (TIMP metallopeptidase inhibitor 3)
- TNC (tenascin C)

Module: extracellular matrix, collagen (M210)
